Curated Gene Ontology annotations of one organism
Evidence codes: EXP inferred from experiment; IDA direct assay; IMP mutant phenotype; IPI physical interaction; ISS sequence or structural similarity

cytoplasm (cellular component, GO:0005737)
- glnA3 (Glutamine synthetase 3): located in, ISS
- glnK2 (Nitrogen regulatory protein GlnK2): located in, EXP PMID:21265784
- gvpO (Gas vesicle protein O): located in, ISS
- gvpN (Gas vesicle ATPase GvpN): located in, ISS
- glnK1 (Nitrogen regulatory protein GlnK1): located in, EXP PMID:21265784

gas vesicle (cellular component, GO:0031411)
- gvpH (Gas vesicle protein H): located in, ISS
- gvpM (Gas vesicle protein M): located in, ISS
- gvpL (Gas vesicle protein L): located in, ISS
- gvpC (Gas vesicle protein C): located in, EXP PMID:21542854; located in, EXP PMID:7683649
- gvpJ (Gas vesicle protein J): located in, ISS
- gvpG (Gas vesicle protein G): located in, ISS
- gvpI (Gas vesicle protein I): located in, ISS
- gvpO: located in, ISS
- gvpN: located in, ISS

gas vesicle shell (cellular component, GO:0033172)
- gvpA (Gas vesicle protein A): located in, EXP PMID:1703266; located in, EXP PMID:1282192; located in, EXP PMID:7683649

plasma membrane (cellular component, GO:0005886)
- amt1 (Ammonium transporter Amt1): located in, EXP PMID:24039236

D-glucose binding (molecular function, GO:0005536)
- gdh (Glucose 1-dehydrogenase): enables, IDA PMID:8925901; enables, IDA PMID:19131516

NAD+ binding (molecular function, GO:0070403)
- gdh: enables, IDA PMID:8925901

NADH binding (molecular function, GO:0070404)
- ddh (D-2-hydroxyacid dehydrogenase): enables, IDA PMID:17049749

NADP+ binding (molecular function, GO:0070401)
- gdh: enables, IDA PMID:8925901; enables, IDA PMID:19131516

NADPH binding (molecular function, GO:0070402)
- ddh: enables, IDA PMID:17049749

carboxylic acid binding (molecular function, GO:0031406)
- ddh: enables, IDA PMID:17049749

ferredoxin-nitrate reductase activity (molecular function, GO:0047889)
- nasA (Assimilatory nitrate reductase): enables, EXP PMID:11731152

ferredoxin-nitrite reductase activity (molecular function, GO:0048307)
- nasD (Assimilatory ferredoxin-dependent nitrite reductase): enables, EXP PMID:11267765

glucose 1-dehydrogenase (NAD+) activity (molecular function, GO:0047934)
- gdh: enables, EXP PMID:11425479; enables, EXP PMID:8925901

glucose 1-dehydrogenase (NADP+) activity (molecular function, GO:0047935)
- gdh: enables, EXP PMID:8925901; enables, EXP PMID:11425479

glucose 1-dehydrogenase [NAD(P)+] activity (molecular function, GO:0047936)
- gdh: enables, IDA PMID:8925901

glutamate-putrescine ligase activity (molecular function, GO:0034024)
- glnA2 (Gamma-glutamylputrescine synthetase): enables, EXP PMID:34439822

glutamine synthetase activity (molecular function, GO:0004356)
- glnA3: enables, EXP PMID:23069245

identical protein binding (molecular function, GO:0042802)
- gdh: enables, IPI with UniProtKB:Q977U7 PMID:16551747; enables, IPI with UniProtKB:Q977U7 PMID:19131516

oxidoreductase activity (molecular function, GO:0016491)
- nasD: enables, IDA PMID:11267765

oxidoreductase activity, acting on the CH-OH group of donors, NAD or NADP as acceptor (molecular function, GO:0016616)
- ddh: enables, IDA PMID:17049749

propionyl-CoA carboxylase activity (molecular function, GO:0004658)
- pccX (Propionyl-CoA carboxylase, protein PccX subunit): enables, IDA PMID:25398867
- pccA (Propionyl-CoA carboxylase, biotin carboxylase and biotin-carboxyl carrier subunit): enables, IDA PMID:25398867
- pccB (Propionyl-CoA carboxylase, carboxyltransferase subunit): enables, IDA PMID:25398867

protein homodimerization activity (molecular function, GO:0042803)
- gdh: enables, IDA PMID:8925901

zinc ion binding (molecular function, GO:0008270)
- gdh: enables, IDA PMID:19131516

biotin biosynthetic process (biological process, GO:0009102)
- bioU ((S)-8-amino-7-oxononanoate synthase BioU): involved in, IMP PMID:32042199

carboxylic acid metabolic process (biological process, GO:0019752)
- ddh: involved in, IDA PMID:17049749

non-phosphorylated glucose catabolic process (biological process, GO:0019595)
- gdh: involved in, IDA PMID:8925901

Organism: Haloferax mediterranei ATCC 33500
